Gene list: URB1
Species: Homo sapiens
Database: Enrichr library BioPlex 2017
Set type: proteins that physically interact with the named protein or belong to its complex
Resource: http://bioplex.hms.harvard.edu/

Genes (14):
- CCDC59 (coiled-coil domain containing 59)
- FGF3 (fibroblast growth factor 3)
- FGF8 (fibroblast growth factor 8)
- MACROH2A2 (macroH2A.2 histone)
- MECP2 (methyl-CpG binding protein 2)
- NOL8 (nucleolar protein 8)
- NPM1 (nucleophosmin 1)
- PLEKHO1 (pleckstrin homology domain containing O1)
- RBM34 (RNA binding motif protein 34)
- RBM4 (RNA binding motif protein 4)
- RPL18 (ribosomal protein L18)
- RPL18A (ribosomal protein L18a)
- RRP8 (ribosomal RNA processing 8)
- ZNF512 (zinc finger protein 512)
